Organism: Mus musculus
Source: Mouse Genome Informatics, Mammalian Phenotype annotations of single-gene genotypes

Genes whose perturbation gives this phenotype (21):
- Arid5b (AT-rich interaction domain 5B): Arid5b<tm1Pjh>/Arid5b<tm1Pjh> PMID:11483573
- Braf (B-Raf proto-oncogene, serine/threonine kinase): Braf<tm1Bbd>/Braf<+> PMID:21383153
- Csf1 (colony stimulating factor 1 (macrophage)): Csf1<op>/Csf1<op> PMID:8828834
- Cyp19a1 (cytochrome P450, family 19, subfamily a, polypeptide 1): Cyp19a1<tm1Esi>/Cyp19a1<tm1Esi> PMID:11545296
- Ddo (D-aspartate oxidase): Ddo<tm1Snyd>/Ddo<tm1Snyd> PMID:16525061
- Esr1 (estrogen receptor 1 (alpha)): Esr1<tm1Ksk>/Esr1<tm1Ksk> PMID:9832446
- Grin1 (glutamate receptor, ionotropic, NMDA1 (zeta 1)): Grin1<tm1Bhk>/Grin1<tm1Bhk> PMID:10481908; Grin1<tm1Bhk>/Grin1<tm1Bhk> PMID:22726567
- Kiss1r (KISS1 receptor): Kiss1r<tm1Coll>/Kiss1r<tm1Coll> PMID:14573733
- Krt71 (keratin 71): cu/cu
- Lepr (leptin receptor): Lepr<db>/Lepr<db> PMID:378276; Lepr<db-2J>/Lepr<db-2J> PMID:378276
- Lin28a (lin-28 homolog A): Lin28a<tm1Egm>/Lin28a<tm1Egm> PMID:23378032
- Nhlh2 (nescient helix loop helix 2): Nhlh2<tm1Irk>/Nhlh2<tm1Irk> PMID:9090387
- Nkx3-1 (NK3 homeobox 1): Nkx3-1<tm1Hha>/Nkx3-1<tm1Hha> PMID:10906459; Nkx3-1<tm1Mms>/Nkx3-1<tm1Mms> PMID:10215624
- Nos1 (nitric oxide synthase 1, neuronal): Nos1<tm2Plh>/Nos1<tm2Plh> PMID:12072412
- Npepps (aminopeptidase puromycin sensitive): Npepps<goku>/Npepps<goku> PMID:11376114
- Safb (scaffold attachment factor B): Safb<tm1So>/Safb<tm1So> PMID:15798188
- Slc12a2 (solute carrier family 12, member 2): Slc12a2<tm1Bhk>/Slc12a2<tm1Bhk> PMID:10683373; Slc12a2<tm2Bhk>/Slc12a2<tm2Bhk> PMID:10683373
- Sp4 (trans-acting transcription factor 4): Sp4<tm1Ssp>/Sp4<tm1Ssp> PMID:8660867
- Sptbn4 (spectrin beta, non-erythrocytic 4): Sptbn4<Gt(ROSABetageo)62Sor>/Sptbn4<Gt(ROSABetageo)62Sor> PMID:11807096
- Strbp (spermatid perinuclear RNA binding protein): Strbp<Gt(pGT1.8geo)8Pgr>/Strbp<Gt(pGT1.8geo)8Pgr> PMID:11336498
- Trp73 (transformation related protein 73): Trp73<tm1Fmc>/Trp73<tm1Fmc> PMID:10716451

Phenotype: decreased male mating frequency
males do not as frequently initiate sexual behavior (as scored by the presence of copulation plugs in rodents, not due to infertility)
Identifier: MP:0001380
Synonyms: reduced male mating frequency
Parent terms: is a decreased mating frequency
